# Leukemia, Plasma Cell

Organism: Homo sapiens
Source: DisGeNET, all sources
Class: Neoplastic Process

Score below 0.1, mostly text-mined (47):
- IL6 (interleukin 6)
- CDKN2A (cyclin dependent kinase inhibitor 2A)
- MYC (MYC proto-oncogene, bHLH transcription factor)
- CCND1 (cyclin D1)
- IGH (immunoglobulin heavy locus)
- TP53 (tumor protein p53)
- CD40 (CD40 molecule)
- CDKN2B (cyclin dependent kinase inhibitor 2B)
- FGFR3 (fibroblast growth factor receptor 3)
- HLA-A (major histocompatibility complex, class I, A)
- RB1 (RB transcriptional corepressor 1)
- RASSF1 (Ras association domain family member 1)
- H3P10 (H3 histone pseudogene 10)
- PLIN2 (perilipin 2)
- BCL2 (BCL2 apoptosis regulator)
- BCR (BCR activator of RhoGEF and GTPase)
- BRAF (B-Raf proto-oncogene, serine/threonine kinase)
- CD40LG (CD40 ligand)
- CD79A (CD79a molecule)
- CKS1B (CDC28 protein kinase regulatory subunit 1B)
- FLT4 (fms related receptor tyrosine kinase 4)
- FRZB (frizzled related protein)
- ICAM1 (intercellular adhesion molecule 1)
- IL3 (interleukin 3)
- KRAS (KRas proto-oncogene, GTPase)
- MDM2 (MDM2 proto-oncogene)
- MGMT (O-6-methylguanine-DNA methyltransferase)
- MLH1 (mutL homolog 1)
- NCAM1 (neural cell adhesion molecule 1)
- PSMB5 (proteasome 20S subunit beta 5)
- PTEN (phosphatase and tensin homolog)
- SAT1 (spermidine/spermine N1-acetyltransferase 1)
- SFRP1 (secreted frizzled related protein 1)
- SFRP5 (secreted frizzled related protein 5)
- TIMP3 (TIMP metallopeptidase inhibitor 3)
- TMSB4X (thymosin beta 4 X-linked)
- VEGFA (vascular endothelial growth factor A)
- NSD2 (nuclear receptor binding SET domain protein 2)
- CXCR4 (C-X-C motif chemokine receptor 4)
- BCL10 (BCL10 immune signaling adaptor)
- SOCS3 (suppressor of cytokine signaling 3)
- PKD2L1 (polycystin 2 like 1, transient receptor potential cation channel)
- MAFB (MAF bZIP transcription factor B)
- NES (nestin)
- PHF19 (PHD finger protein 19)
- MUC16 (mucin 16, cell surface associated)
- RBM45 (RNA binding motif protein 45)

UMLS: C0023484
